MPT_INCREASED_INCIDENCE_OF_TUMORS_BY_IONIZING_RADIATION_INDUCTION
Mus musculus, MSigDB 2026.2.Mm, tumour phenotype ontology

higher than normal frequency of tumor incidence induced by radiation in which the individual particle or photon carries sufficient energy to completely remove an electron from its orbit; common types of this radiation include gamma-rays and X-rays

Exact source: MP:0004500

Members (16):
Cdc25a, Brca1, Mtf1, Cdkn2a, Hmgn1, Uimc1, Gadd45a, Rassf1, Trp53, Pten, Cdkn1a, Nbn, Bin3, Ptch1, Per2, Trp53bp2
